# Echovirus 9 strain Hill polyprotein region 3

Organism: Homo sapiens
Source: Enrichr library Virus-Host PPI P-HIPSTer 2020
Set type: human proteins that interact, or are predicted to interact, with a virus or viral protein
Resource: http://phipster.org/

Genes (41):
CD8A, CFH, NPM1, SEZ6L2, C4BPB, STAT1, CFHR4, VCAM1, BAG3, SUSD4, FBLN7, FN1, CD46, ICAM1, ATP1B1, CSNK2A1, APP, CSMD3, CFHR1, CSNK2A2, CFHR2, CFHR5, CD55, GABBR1, SELP,
SUMO2, TERF2, CFHR3, C2, SRC, ATM, CSMD1, CSMD2, BRCA1, CD101, EP300, SRPX, STAT3, SVEP1, GRB2, ITGA4
